glomerular endothelium development
Homo sapiens, Gene Ontology annotations

The process whose specific outcome is the progression of the glomerular endothelium over time, from its formation to the mature structure. The glomerular endothelium is an epithelial tissue that covers the internal surfaces of the glomerulus.

Identifier: GO:0072011
Parent terms: is a endothelium development; is a glomerular epithelium development; part of glomerulus vasculature development
Aspect: biological process
Evidence codes: IEA electronic annotation; IEP expression pattern

Genes annotated directly (4):
- EDN1 (endothelin 1): involved in, IEA
- CD34 (CD34 molecule): involved in, IEP (occurs in metanephric glomerulus) PMID:17464107
- EDNRA (endothelin receptor type A): involved in, IEA
- PECAM1 (platelet and endothelial cell adhesion molecule 1): involved in, IEP (occurs in metanephric glomerulus) PMID:17464107
